HOTTIP (Homo sapiens): relations recorded in curated interaction databases

HOTTIP interacts with BABAM2 (BioGRID) [PMID 27733185]; WDR5 (BioGRID) [PMID 32067741].